positive regulation of extracellular matrix disassembly
Bos taurus, Gene Ontology annotations

Any process that increases the rate, frequency or extent of extracellular matrix disassembly. Extracellular matrix disassembly is a process that results in the breakdown of the extracellular matrix.

Identifier: GO:0090091
Parent terms: is a regulation of extracellular matrix disassembly; is a positive regulation of extracellular matrix organization
Regulates: positively regulates extracellular matrix disassembly
Aspect: biological process
Evidence codes: IEA electronic annotation

Genes annotated directly: involved in, IEA (5):
IL6, PLAU, PLAUR, MELTF, DDR2
